Regulation of Endothelial Cell Chemotaxis (GO:2001026)
Homo sapiens, Enrichr library GO Biological Process 2026

Set type: genes annotated to a Gene Ontology biological process
Resource: http://www.geneontology.org/

Genes (18):
FGF1, FGF2, FGF4, FGFR1, HRG, HSPB1, KDR, LGMN, MET, NOTCH1, P2RX4, PRKD1, PRKD2, SEMA5A, SMOC2, THBS1, TMSB4X, VEGFA
